# NuRD complex binding

Organism: Homo sapiens
Source: Gene Ontology annotations
Aspect: molecular function
Evidence codes: IDA direct assay; IEA electronic annotation

Binding to a NuRD complex.

Genes annotated directly (3):
- PWWP2A (PWWP domain containing 2A): enables, IDA PMID:30228260; IDA PMID:30327463; IEA
- PWWP2B (PWWP domain containing 2B): enables, IDA PMID:30228260; IEA
- ZNF827 (zinc finger protein 827): enables, IDA PMID:25150861

Identifier: GO:0120325
Parent terms: is a protein-containing complex binding
